Relations of Homo sapiens LINC00322 in curated interaction databases, through Pathway Commons

LINC00322 interacts with SRPK2 (BioGRID) [PMID 26167880].